Transcription factor: SIX6 (SIX homeobox 6)
Species: Homo sapiens
Database: ChEA3 tissue library, muscle
Content: genes co-expressed with the factor in samples of this tissue

Co-expressed genes (300):
AC004019.10, RP11-647O20.1, CYCSP4, CTD-2666L21.2, SF3A3P1, MTCO3P11, KRT18P4, RP11-576N17.3, AP004290.1, C4BPA, TMEM150B, CXCR6, RP11-333E13.4, SAMD11P1, HMGB3P9, POU5F1P4, RP11-175B9.2, FHIP1A, KCNH6, KRT18P57, SNX18P1Y, HSPA8P3, ARGFX, KRT18P7, RP11-1006G14.5,
CELP, HIGD1AP1, RP11-177C12.4, PPP1R26P1, FAM166AP4, SNX18P9, BIN2P1, AC060834.2, ZCCHC13, CCDC70, IGHV4-31, ITIH6, AF277315.13, IGBP1P1, NEB, RP11-927P21.7, USF3, USP24, FEM1AP2, SUDS3P1, FILIP1L, OR7M1P, RP11-298C3.2, AC006539.3, RP1-309K20.6,
ZXDA, RP3-509L4.3, SDHAP2, PKD1L1, NT5CP1, CD207, VWA8, RP5-979D14.1, LRRC30, GRK7, RPS3P2, CMYA5, PZP, CH17-472G23.4, GIGYF2, CTD-2179L22.1, RP11-823P9.3, MYPN, BTBD18, ATP8A2P2, SALL4P7, TYRO3P, SPPL2A, PPIAP2, TNRC6C,
RIMKLBP2, RP11-1396O13.2, PSMD10P2, OBSCN, TMPRSS5, DDI2, KIF1B, SFMBT1, PPIAP13, CLASP1, KCNJ2, RP11-365F18.3, DMD, VPS13D, ADRB2, ZBTB16, UNC13B, USP13, ITGAD, RALGAPA2, SLCO5A1, TTN, INSR, UBR2, TATDN2P3,
RP4-641G12.4, N4BP2L2, HERC1, DENND2C, PRKAA2, CYP51A1P2, AC011380.8, GCFC2, RP11-213G2.3, AC096949.1, AC002310.13, PER2, SUGT1P2, AC009948.7, WDR7, CEP350, ANO5, IPO7P1, NRAP, ASB18, SPDYE16, CECR2, GTF2IRD2B, B3GALNT2, TAS2R3,
ZXDC, ZC3H6, TSPYL6, SPATA31G1, SOX6, COL4A3, ATP8A1, RHOQP2, MTMR3, LIMCH1, PCBD2, PYGO1, ABCA5, ANKRD22, PPP1R3A, AF121897.4, UBR3, NDUFB4P2, ZNF663P, RYR1, FGGY, PATJ, ADCY2, GPHN, CTD-2146O16.1,
TACC2, AKAP9, HSPBAP1, HECTD1, PDE4DIP, CLIP1, FBXW7, SAR1B, RALGAPA1, KIAA1217, KLHL24, SETBP1, KLHL31, VPS13A, CFAP100, SSH2, LRRC37A2, SRMP2, ZBTB20, CCNL2P1, SLC51A, RMND5A, PIAS2, FAM185A, NEK10,
SMARCA2, RIF1, TXLNB, GANC, PCNT, BRD10, CLCP1, CTD-2302E22.5, STAG3, USP54, SH3GL1P1, ROCK2, CTD-2540L5.9, CTD-2265D6.2, ZBTB44, CPEB3, SLC8A3, PCM1, PPARGC1B, ESR1, NR3C2, DHRS4L1, OTUD7B, KALRN, AFF1,
ZFPM2, YBX1P3, TMEM14EP, DPH6, SLC52A1, RFX7, SLC7A2, RP11-766F14.2, UBN2, ADAM20, MAP4, RNF115, MTUS1, TDRD3, CDKAL1, ACAP1, ZYG11B, ZNF407, PLCL2, ZNF808, ZNF91, MYOM2, GTF2IRD2, SP4, AKAP6,
PTPRQ, FBXO40, XIRP2, BICRAL, GREB1L, BEST3, TCP11L2, ANKAR, MYO18B, PRKXP1, SMYD4, NEU3, SVIL, PRAP1, CTC-273B12.7, PDE7A, PTPN4, CASTOR2, AOPEP, HIVEP2, TMCC1, CACNA1S, GS1-115G20.2, RP11-18B3.3, RASGRP3,
RNF144B, TCEANC, CIITA, KANSL1L, AC013439.4, ANKMY1, FGD2, PCDHGB8P, ARID1B, ARL17B, PPP2R3A, RP11-147I3.1, CLK4, CIPC, ZNF44, CEP85, C10orf71, RP3-354N19.3, TMEM131L, MDN1, MED13, AC013461.1, ASH1L, EGF, EPC1,
RBL1, DAPK2, PER3, UBE3A, AC010646.3, CARINH, KIF13A, KMT2C, AP5S1, ACOX1, HOMER2, CLASP2, ZNF776, SLC16A10, MAP2K6, MLIP, PKD2L2, TNKS2, RP11-235E17.2, STAG3L2, NR1D2, UBXN2A, ADAM21, KIAA0408, PPM1A
